FYPO:0010035
Schizosaccharomyces pombe, PomBase single-locus phenotype annotations

Identifier: FYPO:0010035

Genes whose perturbation gives this phenotype (3):
- cdc25 (protein tyrosine phosphatase Cdc25): cdc25-22 (amino_acid_mutation, Not assayed or wild type, microscopy) PMID:41259369
- spd1 (ribonucleotide reductase (RNR) inhibitor): spd1delta (deletion, microscopy) PMID:41259369
- ire1 (serine/threonine protein kinase Ppk4): ire1delta (deletion, microscopy) PMID:41259369
